T3SS iModulon
Pseudomonas syringae pv. tomato DC3000, iModulonDB, dataset modulome

Function: hrpR, hrpS, hrpL, coronatine biosynthesis activation: corP, corR/corS two component system, type III effectors, type III secretion system chaperones, type III secretion system components, type III secretion proteins, type III helper protein, type III restriction system endonuclease,ribosome modulation factor, HPr kinase, pectate lyase, flagellar hook length control protein
Category: Exometabolites
Method: independent component analysis of an RNA expression compendium
Expression variance explained: 1.73%

Member genes:
- PSPTO_5633: DUF3757 domain-containing protein [Function unknown]
- PSPTO_RS00055: IS91 family transposase [Replication, recombination and repair]
- PSPTO_0011: M48 family metallopeptidase [Function unknown]
- PSPTO_RS29830: type III effector AvrRps4
- hopY1 (PSPTO_0061): type III effector [Function unknown]
- PSPTO_0097: DUF1127 domain-containing protein [Function unknown]
- lysA (PSPTO_0209): diaminopimelate decarboxylase [Amino acid transport and metabolism]
- PSPTO_0210: DMT family transporter [Amino acid transport and metabolism]
- iucD (PSPTO_0211): lysine N(6)-hydroxylase/L-ornithine N(5)-oxygenase family protein [Energy production and conversion]
- iscS-1 (PSPTO_0272): aminotransferase class V-fold PLP-dependent enzyme [Amino acid transport and metabolism]
- PSPTO_0370: multidrug transporter MatE [Defense mechanisms]
- iaaL (PSPTO_0371): AMP-binding protein [Coenzyme transport and metabolism]
- hopU1 (PSPTO_0501): type III effector HopU1
- hopF2 (PSPTO_0502): AvrPphF family type III effector [Function unknown]
- shcF (PSPTO_0503): CesT family type III secretion system chaperone [Function unknown]
- PSPTO_0524: M20 family metallopeptidase [Amino acid transport and metabolism]
- hopH1 (PSPTO_0588): type III secretion system effector protein [Function unknown]
- hopC1 (PSPTO_0589): YopT-type cysteine protease domain-containing protein [Function unknown]
- PSPTO_0834: alcohol dehydrogenase catalytic domain-containing protein [Energy production and conversion]
- PSPTO_0835: dihydrofolate reductase family protein [Coenzyme transport and metabolism]
- PSPTO_0836: HAD family phosphatase [Function unknown]
- PSPTO_0837: DUF1349 domain-containing protein [Function unknown]
- PSPTO_0838: MFS transporter [Carbohydrate transport and metabolism]
- PSPTO_RS04450: IS5 family transposase [Replication, recombination and repair]
- PSPTO_0851: DUF1440 domain-containing protein [Function unknown]
- hopAJ1 (PSPTO_0852): lytic murein transglycosylase [Cell wall/membrane/envelope biogenesis]
- PSPTO_0867: TIGR03745 family integrating conjugative element membrane protein [Function unknown]
- PSPTO_0871: MFS transporter [Amino acid transport and metabolism]
- PSPTO_RS04625: transposase [Replication, recombination and repair]
- PSPTO_0873: amidinotransferase [Amino acid transport and metabolism]
- PSPTO_0874: HPr kinase [Cell wall/membrane/envelope biogenesis]
- PSPTO_0875: HPr kinase [Cell wall/membrane/envelope biogenesis]
- hopD1 (PSPTO_0876): hypothetical protein
- hopQ1-1 (PSPTO_0877): type III secretion system effector protein [Carbohydrate transport and metabolism]
- hopR1 (PSPTO_0883): hypothetical protein [Cell motility]
- PSPTO_RS04765: type III effector
- hopAM1-1 (PSPTO_1022): type III effector
- shcN (PSPTO_1369): CesT family type III secretion system chaperone
- hopN1 (PSPTO_1370): C58 family peptidase
- hopAA1-1 (PSPTO_1372): hypothetical protein [Function unknown]
- hrpW1 (PSPTO_1373): pectate lyase [Carbohydrate transport and metabolism]
- shcM (PSPTO_1374): CesT family type III secretion system chaperone [Function unknown]
- hopM1 (PSPTO_1375): effector protein HopM1 [Function unknown]
- shcE (PSPTO_1376): CesT family type III secretion system chaperone [Function unknown]
- avrE1 (PSPTO_1377): AvrE-family type 3 secretion system effector [Function unknown]
- hrpH (PSPTO_1378): transglycosylase SLT domain-containing protein [Cell wall/membrane/envelope biogenesis]
- hrpR (PSPTO_1379): sigma-54-dependent Fis family transcriptional regulator [Transcription]
- hrpS (PSPTO_1380): sigma-54-dependent Fis family transcriptional regulator [Transcription]
- hrpA1 (PSPTO_1381): Hrp pili protein HrpA [Function unknown]
- hrpZ1 (PSPTO_1382): harpin HrpZ [Post-translational modification, protein turnover,and chaperones]
- sctI (PSPTO_1383): type III secretion system inner rod subunit SctI [Function unknown]
- sctJ (PSPTO_1384): type III secretion inner membrane ring lipoprotein SctJ [Intracellular trafficking, secretion, and vesicular transport]
- hrpD (PSPTO_1385): hypothetical protein
- sctL (PSPTO_1386): type III secretion system stator protein SctL [Cell motility]
- hrpF (PSPTO_1387): type III secretion protein [Function unknown]
- hrpG (PSPTO_1388): type III secretion protein
- sctC (PSPTO_1389): type III secretion system outer membrane ring subunit SctC [Cell motility]
- hrpT (PSPTO_1390): type III secretion protein
- hrpV (PSPTO_1391): negative regulator of hrp expression HrpV [Function unknown]
- sctU (PSPTO_1392): type III secretion system export apparatus subunit SctU [Intracellular trafficking, secretion, and vesicular transport]
- sctT (PSPTO_1393): type III secretion system export apparatus subunit SctT [Intracellular trafficking, secretion, and vesicular transport]
- sctS (PSPTO_1394): type III secretion system export apparatus subunit SctS [Intracellular trafficking, secretion, and vesicular transport]
- sctR (PSPTO_1395): type III secretion system export apparatus subunit SctR [Intracellular trafficking, secretion, and vesicular transport]
- hrcQb (PSPTO_1396): type III secretion protein HrcQb [Cell motility]
- hrcQa (PSPTO_1397): type III secretion protein hrcQa [Cell motility]
- hrpP (PSPTO_1398): flagellar hook-length control protein FliK [Function unknown]
- hrpO (PSPTO_1399): type III secretion protein
- hrcN (PSPTO_1400): FliI/YscN family ATPase [Cell motility]
- sctD (PSPTO_1401): type III secretion system inner membrane ring subunit SctD [Signal transduction mechanisms]
- sctV (PSPTO_1402): type III secretion system export apparatus subunit SctV [Intracellular trafficking, secretion, and vesicular transport]
- sctW (PSPTO_1403): type III secretion system gatekeeper subunit SctW [Function unknown]
- hrpL (PSPTO_1404): RNA polymerase sigma factor [Transcription]
- hrpK1 (PSPTO_1405): type III helper protein HrpK1 [Function unknown]
- hopB1 (PSPTO_1406): membrane-targeted effector domain-containing toxin [Function unknown]
- PSPTO_1409: DUF1460 domain-containing protein [Cell wall/membrane/envelope biogenesis]
- PSPTO_RS08210: hypothetical protein
- PSPTO_1697: hypothetical protein
- PSPTO_RS09680: hypothetical protein
- PSPTO_2105: FAD:protein FMN transferase [Coenzyme transport and metabolism]
- PSPTO_2128: response regulator [Signal transduction mechanisms]
- PSPTO_2129: PAS domain S-box protein [Signal transduction mechanisms]
- PSPTO_2130: response regulator transcription factor [Transcription]
- PSPTO_2131: sensor histidine kinase [Signal transduction mechanisms]
- rmf (PSPTO_2310): ribosome modulation factor [Translation, ribosomal structure and biogenesis]
- galM (PSPTO_2636): galactose mutarotase [Carbohydrate transport and metabolism]
- PSPTO_2637: SMP-30/gluconolactonase/LRE family protein [Carbohydrate transport and metabolism]
- hopP1 (PSPTO_2678): transglycosylase SLT domain-containing protein [Cell wall/membrane/envelope biogenesis]
- PSPTO_2690: lipoprotein
- PSPTO_2729: DUF934 domain-containing protein [Function unknown]
- PSPTO_RS14445: hypothetical protein [Coenzyme transport and metabolism]
- PSPTO_RS14450: hypothetical protein [Coenzyme transport and metabolism]
- PSPTO_3000: C1 family peptidase [Post-translational modification, protein turnover,and chaperones]
- hopAB2 (PSPTO_3087): effector protein HopAB2 [Function unknown]
- PSPTO_3223: IS5 family transposase [Replication, recombination and repair]
- PSPTO_3770: hypothetical protein [Function unknown]
- PSPTO_3772: dihydroxy-acid dehydratase [Amino acid transport and metabolism]
- PSPTO_3892: hypothetical protein [Function unknown]
- avrPto1 (PSPTO_4001): type III effector protein AvrPto1 [Function unknown]
- hopAK1 (PSPTO_4101): type III helper protein HopAK1 [Coenzyme transport and metabolism]
- PSPTO_4203: polysaccharide deacetylase [Carbohydrate transport and metabolism]
- hopE1 (PSPTO_4331): type III effector
- PSPTO_RS22455: ATP-binding protein
- PSPTO_4333: MoxR family ATPase [Function unknown]
- PSPTO_4334: DUF58 domain-containing protein [Function unknown]
- PSPTO_RS23745: hypothetical protein
- shcS2 (PSPTO_4589): CesT family type III secretion system chaperone [Function unknown]
- hopS1 (PSPTO_4597): type III effector
- shcS1 (PSPTO_4599): CesT family type III secretion system chaperone [Function unknown]
- hopAD1 (PSPTO_4691): effector protein hopAD1 [Secondary metabolites biosynthesis, transport, and catabolism]
- PSPTO_4699: non-ribosomal peptide synthetase [Secondary metabolites biosynthesis, transport, and catabolism]
- hopAQ1 (PSPTO_4703): type III effector
- corR (PSPTO_4704): response regulator transcription factor [Transcription]
- corS (PSPTO_4705): HAMP domain-containing histidine kinase [Signal transduction mechanisms]
- PSPTO_RS24330: hypothetical protein
- hopAA1-2 (PSPTO_4718): hypothetical protein [Function unknown]
- hopV1 (PSPTO_4720): hypothetical protein
- shcV (PSPTO_4721): CesT family type III secretion system chaperone [Function unknown]
- hopAO1 (PSPTO_4722): effector protein hopD2 [Signal transduction mechanisms]
- hopG1 (PSPTO_4727): type III effector HopG1
- PSPTO_RS24465: hypothetical protein [Nucleotide transport and metabolism]
- PSPTO_4733: hypothetical protein
- hopI1 (PSPTO_4776): DnaJ domain-containing protein [Post-translational modification, protein turnover,and chaperones]
- hemW (PSPTO_5052): radical SAM family heme chaperone HemW [Coenzyme transport and metabolism]
- PSPTO_5053: DUF3392 domain-containing protein [Function unknown]
- PSPTO_5240: CDP-6-deoxy-delta-3,4-glucoseen reductase [Energy production and conversion]
- shcA (PSPTO_5353): CesT family type III secretion system chaperone [Function unknown]
- hopA1 (PSPTO_5354): protein hrmA
- PSPTO_5355: hypothetical protein
- oadA (PSPTO_5510): sodium-extruding oxaloacetate decarboxylase subunit alpha [Energy production and conversion]
- PSPTO_5511: acetyl-CoA carboxylase biotin carboxylase subunit [Lipid transport and metabolism]
- PSPTO_RS29090: IS91 family transposase [Replication, recombination and repair]
- plcA2 (PSPTOB0005): acid phosphatase [Cell wall/membrane/envelope biogenesis]
- PSPTOA0005: type III effector
- PSPTOA0012: hypothetical protein [Function unknown]
- PSPTOA0017: CesT family type III secretion system chaperone [Function unknown]
- PSPTOA0018: type III effector [Function unknown]
- PSPTOA0019: hypothetical protein
